Escherichia phage vB_EcoM_Goslar: curated Gene Ontology annotations
Source: UniProt-GOA
Evidence codes: EXP inferred from experiment

host cell cytoplasm (cellular component, GO:0030430)
- Goslar_00189 (Chimallin): located in, EXP PMID:35922510
